abnormal adult Leydig cell differentiation
Rattus norvegicus, Rat Genome Database, Mammalian Phenotype annotations

atypical formation of or inability to produce the second or adult population of Leydig cells (ALCs) between birth and puberty; ALCs arise in the interstitium of adult testes from unknown progenitor cells and become the major source of androgens that control differentiation of the male reproductive tract and spermatogenesis; ALCs are not derived from fetal Leydig cells (FLCs), and the origin and the molecular events that control ALC differentiation are poorly understood

Identifier: MP:0013604
Parent terms: is a abnormal Leydig cell differentiation

Genes whose perturbation gives this phenotype (1):
- Dhh (desert hedgehog signaling molecule): PMID:21062903
